Organism: Macaca mulatta
Source: Gene Ontology annotations
Aspect: cellular component
Further genes annotated only to more specific terms: 542
Evidence codes: IEA electronic annotation

Genes annotated directly: located in, IEA (9):
- CACNG2 (calcium voltage-gated channel auxiliary subunit gamma 2)
- CACNG3 (calcium voltage-gated channel auxiliary subunit gamma 3)
- FMR1 (Fragile X messenger ribonucleoprotein 1)
- GRID2 (glutamate ionotropic receptor delta type subunit 2)
- ITGB1 (integrin subunit beta 1)
- LDLR (low density lipoprotein receptor)
- SLC4A10 (solute carrier family 4 member 10)
- SNAP25 (synaptosome associated protein 25)
- TMEM108 (transmembrane protein 108)

GO term: somatodendritic compartment
The region of a neuron that includes the cell body (cell soma) and dendrite(s), but excludes the axon.
Identifier: GO:0036477
Parent terms: is a cellular anatomical structure
Child terms with annotated genes: neuronal cell body (258); dendritic tree (406)
